Organism: Mus musculus
Source: Gene Ontology annotations
Aspect: biological process
Evidence codes: IMP mutant phenotype

Genes annotated directly (1):
- Lhx1 (LIM homeobox protein 1): involved in, IMP PMID:17610272

Further genes annotated to more specific terms (11):
Wnt4 Pax2 Kif26b Fmn1 Grem1 Six2 Smo Gdnf Sall1 Pax8 Ctnnb1

GO term: renal vesicle morphogenesis
The process in which the anatomical structures of the renal vesicle are generated and organized. The renal vesicle is the primordial structure of the nephron epithelium, and is formed by the condensation of mesenchymal cells.
Identifier: GO:0072077
Parent terms: is a morphogenesis of an epithelium; part of renal vesicle development; part of nephron epithelium morphogenesis
Child terms with annotated genes: renal vesicle formation (6); metanephric renal vesicle morphogenesis (10)
